# chemical compound accumulation: absent (phosphatidylinositol 3-phosphate)

Organism: Saccharomyces cerevisiae S288C
Source: Saccharomyces Genome Database phenotype annotations

Genes whose perturbation gives this phenotype (1):
- PAH1 (phosphatidate phosphatase PAH1): null, classical genetics, PI3P does not accumulate in the vacuole PMID:22121197

Parent terms: is a chemical compound accumulation: absent
